microRNA set: Chemical carcinogenesis - reactive oxygen species
Species: Mus musculus
Database: miEAA, KEGG mature

microRNAs (245):
mmu-let-7b-5p, mmu-miR-101a-3p, mmu-miR-101b-3p, mmu-miR-101c, mmu-miR-103-3p, mmu-miR-105, mmu-miR-106a-5p, mmu-miR-106b-5p, mmu-miR-107-3p, mmu-miR-1187, mmu-miR-1192, mmu-miR-1195, mmu-miR-1197-3p, mmu-miR-1198-5p, mmu-miR-1199-5p, mmu-miR-122-5p, mmu-miR-1224-5p, mmu-miR-124-3p, mmu-miR-125b-5p, mmu-miR-1264-3p, mmu-miR-126a-3p, mmu-miR-126a-5p, mmu-miR-129-1-3p, mmu-miR-129-2-3p, mmu-miR-129-5p,
mmu-miR-132-3p, mmu-miR-134-5p, mmu-miR-136-5p, mmu-miR-137-3p, mmu-miR-138-5p, mmu-miR-139-5p, mmu-miR-141-3p, mmu-miR-143-3p, mmu-miR-144-3p, mmu-miR-145a-5p, mmu-miR-146a-5p, mmu-miR-146b-5p, mmu-miR-148a-3p, mmu-miR-149-5p, mmu-miR-150-5p, mmu-miR-151-5p, mmu-miR-152-3p, mmu-miR-155-5p, mmu-miR-15a-5p, mmu-miR-16-5p, mmu-miR-17-3p, mmu-miR-17-5p, mmu-miR-181a-5p, mmu-miR-181b-5p, mmu-miR-182-5p,
mmu-miR-188-3p, mmu-miR-1896, mmu-miR-1898, mmu-miR-18a-5p, mmu-miR-1927, mmu-miR-1936, mmu-miR-1955-3p, mmu-miR-1958, mmu-miR-1983, mmu-miR-199a-3p, mmu-miR-199a-5p, mmu-miR-19a-3p, mmu-miR-19b-3p, mmu-miR-1b-5p, mmu-miR-200b-3p, mmu-miR-200c-3p, mmu-miR-203-3p, mmu-miR-205-5p, mmu-miR-208a-5p, mmu-miR-20a-5p, mmu-miR-20b-5p, mmu-miR-210-3p, mmu-miR-212-3p, mmu-miR-214-3p, mmu-miR-216a-5p,
mmu-miR-217-5p, mmu-miR-2183, mmu-miR-21a-5p, mmu-miR-221-3p, mmu-miR-223-3p, mmu-miR-224-5p, mmu-miR-23a-5p, mmu-miR-23b-3p, mmu-miR-24-3p, mmu-miR-26a-5p, mmu-miR-26b-5p, mmu-miR-291a-3p, mmu-miR-291b-3p, mmu-miR-294-3p, mmu-miR-295-3p, mmu-miR-296-3p, mmu-miR-297a-5p, mmu-miR-297b-3p, mmu-miR-298-5p, mmu-miR-29b-1-5p, mmu-miR-29b-3p, mmu-miR-29c-3p, mmu-miR-301a-3p, mmu-miR-301b-3p, mmu-miR-302a-3p,
mmu-miR-302b-3p, mmu-miR-302d-3p, mmu-miR-3057-3p, mmu-miR-3064-5p, mmu-miR-3065-5p, mmu-miR-3068-5p, mmu-miR-3074-2-3p, mmu-miR-3077-3p, mmu-miR-3082-5p, mmu-miR-3085-3p, mmu-miR-3088-3p, mmu-miR-3089-5p, mmu-miR-3095-5p, mmu-miR-3097-3p, mmu-miR-30a-5p, mmu-miR-30b-3p, mmu-miR-30c-5p, mmu-miR-30e-5p, mmu-miR-31-5p, mmu-miR-3100-3p, mmu-miR-3106-5p, mmu-miR-3110-5p, mmu-miR-320-3p, mmu-miR-324-3p, mmu-miR-325-3p,
mmu-miR-329-3p, mmu-miR-335-3p, mmu-miR-338-5p, mmu-miR-340-5p, mmu-miR-342-3p, mmu-miR-342-5p, mmu-miR-344d-3p, mmu-miR-344e-3p, mmu-miR-344f-3p, mmu-miR-345-3p, mmu-miR-3473a, mmu-miR-3473c, mmu-miR-3473d, mmu-miR-3475-3p, mmu-miR-34a-3p, mmu-miR-34b-5p, mmu-miR-350-3p, mmu-miR-3572-3p, mmu-miR-362-3p, mmu-miR-362-5p, mmu-miR-365-3p, mmu-miR-369-3p, mmu-miR-374b-5p, mmu-miR-375-3p, mmu-miR-377-3p,
mmu-miR-378a-3p, mmu-miR-381-3p, mmu-miR-3964, mmu-miR-3971, mmu-miR-410-3p, mmu-miR-412-3p, mmu-miR-423-3p, mmu-miR-425-5p, mmu-miR-433-3p, mmu-miR-448-3p, mmu-miR-451a, mmu-miR-463-3p, mmu-miR-466a-3p, mmu-miR-466a-5p, mmu-miR-466b-3p, mmu-miR-466c-3p, mmu-miR-466d-3p, mmu-miR-466d-5p, mmu-miR-466e-3p, mmu-miR-466e-5p, mmu-miR-466f-3p, mmu-miR-466f-5p, mmu-miR-466h-5p, mmu-miR-466i-3p, mmu-miR-466i-5p,
mmu-miR-466j, mmu-miR-466k, mmu-miR-466l-3p, mmu-miR-466l-5p, mmu-miR-466m-3p, mmu-miR-466m-5p, mmu-miR-466n-3p, mmu-miR-466o-3p, mmu-miR-466p-3p, mmu-miR-466p-5p, mmu-miR-466q, mmu-miR-467f, mmu-miR-467g, mmu-miR-486a-5p, mmu-miR-489-3p, mmu-miR-494-3p, mmu-miR-495-3p, mmu-miR-499-5p, mmu-miR-509-5p, mmu-miR-5101, mmu-miR-511-3p, mmu-miR-5110, mmu-miR-5114, mmu-miR-5116, mmu-miR-5124a,
mmu-miR-5125, mmu-miR-5127, mmu-miR-5133, mmu-miR-532-3p, mmu-miR-539-3p, mmu-miR-539-5p, mmu-miR-540-5p, mmu-miR-541-5p, mmu-miR-546, mmu-miR-568, mmu-miR-667-3p, mmu-miR-668-3p, mmu-miR-669a-3-3p, mmu-miR-669a-3p, mmu-miR-669b-5p, mmu-miR-669c-3p, mmu-miR-669f-3p, mmu-miR-669m-3p, mmu-miR-669m-5p, mmu-miR-669n, mmu-miR-669o-3p, mmu-miR-670-5p, mmu-miR-673-5p, mmu-miR-674-5p, mmu-miR-687,
mmu-miR-696, mmu-miR-697, mmu-miR-703, mmu-miR-706, mmu-miR-709, mmu-miR-713, mmu-miR-717, mmu-miR-758-3p, mmu-miR-759, mmu-miR-764-3p, mmu-miR-7a-5p, mmu-miR-7b-5p, mmu-miR-873a-5p, mmu-miR-878-3p, mmu-miR-878-5p, mmu-miR-9-5p, mmu-miR-92a-3p, mmu-miR-93-5p, mmu-miR-935, mmu-miR-96-5p
